microRNA set: Cardiac conduction
Species: Homo sapiens
Database: miEAA, miRPathDB Reactome mature

microRNAs (1):
- hsa-miR-3171
